microRNA set: germline cell cycle switching, mitotic to meiotic cell cycle (GO:0051729)
Species: Homo sapiens
Database: miEAA, GO Annotations indirect mature

microRNAs (12):
hsa-miR-96-5p, hsa-miR-3685, hsa-miR-3124-3p, hsa-miR-384, hsa-miR-3130-3p, hsa-miR-500b-3p, hsa-miR-30c-5p, hsa-miR-6807-5p, hsa-miR-4252, hsa-miR-6769a-3p, hsa-miR-5009-3p, hsa-miR-505-3p
